# immunodeficiency 82

Organism: Homo sapiens
Source: Rat Genome Database disease ontology annotations
Evidence codes: IAGP association of genotype and phenotype

A primary immunodeficiency disease that is characterized by recurrent infections with various organisms, as well as noninfectious inflammation manifest as lymphocytic organ infiltration with gastritis, colitis, and lung, liver, CNS, or skin disease and and that has material basis in heterozygous mutation in the SYK gene on chromosome 9q22.

Genes annotated directly (1):
- SYK (spleen associated tyrosine kinase): IAGP from OMIM; IAGP from ClinVar PMID:25741868

Identifier: DOID:0061053
Synonyms: IMD82; immunodeficiency 82 with systemic inflammation
Parent terms: is a autosomal dominant disease; is a primary immunodeficiency disease; is a Inflammation
